Organism: Mus musculus (genes given as human orthologs)
Source: Harmonizome dataset MPO Gene-Phenotype Associations
Set type: phenotype
Association: gene-phenotype associations from phenotyping studies of knockout mice
Measurement: association by various assays depending on phenotype

Genes (12):
ADAM17, COL8A2, CPAP, FOXC1, FOXE3, MAN2B1, PAX6, PEX3, PITX2, SLC4A11, TGFB2, ZEB1

Gene set: abnormal corneal endothelium morphology
any structural anomaly of the single layer of large flattened cells that cover the surface of the cornea (Mammalian Phenotype Ontology, MP_0005301)
Link: http://www.informatics.jax.org/searches/Phat.cgi?id=MP:0005301
